Gene list: Hypochondroplasia
Species: Homo sapiens
Database: Enrichr library Rare Diseases AutoRIF ARCHS4 Predictions
Set type: genes associated with a disease
Resource: https://amp.pharm.mssm.edu/geneshot/

Genes (200):
ABCC1, ABL1, ACIN1, ACSL1, ACTN1, ACTR2, ADAR, ANO6, AP5B1, AQP9, ARAP1, ARAP3, ARHGAP31, ARHGEF11, ARHGEF2, ATP8B2, ATXN7L3, B4GALT5, BACH1, CAPZB, CARM1, CBL, CCAR2, CHPF2, CHST15,
CIC, CLCN7, CLIC4, CMTR1, CNOT1, CPSF7, CSF2RB, CSNK1G2, CTDSP2, DCAF15, DDX17, DDX60L, DENND4B, DENND5A, DNM2, DOCK11, DYSF, EHBP1L1, ELF4, ELL, ERBIN, ERF, FLNA, FMNL1, FOXO4,
FSTL1, FURIN, GATAD2A, GNAI2, GNB1, HCK, HDAC7, HELZ2, HIRA, HNRNPUL2, HTT, IGF2R, IL17RA, IQGAP1, ISY1-RAB43, ITGAX, ITPKB, KDM3B, KDM5C, KLF13, LAMP1, LDB1, LILRB2, LILRB3, LIMK2,
LITAF, LMNB1, LRP1, LRP10, LRRK2, LYN, MACF1, MAML1, MAN2B1, MAP3K3, MAPK1, MAPKAPK2, MCL1, MGAT1, MINK1, MRC2, MSN, MTMR10, MTPN, MX2, MYH9, MYO9B, N4BP1, NACC2, NADK,
NAMPT, NBEAL2, NCF2, NDST1, NIBAN1, NOTCH1, NOTCH2, NUCB1, OGFR, OGFRL1, PACSIN2, PBX2, PCNX1, PHRF1, PICALM, PIK3R5, PILRA, PLEKHG3, PLEKHM2, PLEKHO2, PLXNC1, PLXND1, PNPLA6, PPP1R18, PPP1R9B,
PPP3R1, PREX1, PTPRJ, RAB35, RAPGEF1, RASA3, RASSF2, RIC1, RIPK1, RNF169, RNF19B, RNF213, SAMD9, SBF1, SBNO2, SELENON, SEPTIN9, SERPINH1, SH3BP5L, SH3PXD2B, SIRPA, SKI, SLC45A4, SLC6A6, SMAP2,
SMCHD1, SNX18, SORL1, SP1, SRRM2, SSH2, STAT2, STAT6, STK40, STRN, STRN4, SUN2, SUPT6H, TAOK2, TBC1D2B, TCF20, TECPR2, TFE3, TGFB1, TIMP2, TKT, TLN1, TLR1, TLR2, TLR4,
TLR8, TMEM127, TNFRSF10C, TNFRSF1B, TRANK1, TRAPPC10, TRIM25, TRIP12, TTYH3, UBR4, UPF1, VASP, VCL, WDFY3, WDR1, WDTC1, WIPF1, WNK1, XPO6, ZC3H7B, ZDHHC18, ZDHHC5, ZNF592, ZNF710, ZYX
